Organism: Homo sapiens
Source: GenCC gene-disease validity submissions

Genes (2):
- ABCB4 (ATP binding cassette subfamily B member 4): limited (autosomal dominant, Ambry Genetics)
- TRPV6 (transient receptor potential cation channel subfamily V member 6): moderate (autosomal dominant, Ambry Genetics)

Disease: pancreatitis
Identifier: MONDO:0004982
